Organism: Arabidopsis thaliana
Source: Gene Ontology annotations
Aspect: biological process
Evidence codes: IBA biological aspect of ancestor

Genes annotated directly (1):
- AT4G30310 (FGGY family of carbohydrate kinase): involved in, IBA

Further genes annotated to more specific terms (16):
ARA1 ASD1 ASD2 AT1G17160 AT2G28755 AT3G42850 AT5G12960 AUD1 MUR4 RGP2 UXS1 UXS3 UXS4 UXS5 UXS6 XK-2

GO term: pentose metabolic process
The chemical reactions and pathways involving a pentose, any monosaccharide with a chain of five carbon atoms in the molecule.
Identifier: GO:0019321
Synonyms: pentose metabolism
Parent terms: is a monosaccharide metabolic process
Child terms with annotated genes: xylulose metabolic process (1); D-ribose metabolic process (1); pentose biosynthetic process (2); pentose catabolic process (1); arabinose metabolic process (7); D-xylose metabolic process (8)
